GO term: mechanosensitive monoatomic ion channel activity
Species: Rattus norvegicus
Database: Gene Ontology annotations
Description: Enables the transmembrane transfer of an monoatomic ion by a channel that opens in response to a mechanical stress.
Identifier: GO:0008381
Synonyms: mechanically gated channel activity; mechanically-gated channel activity; mechanically-gated ion channel activity
Parent terms: is a monoatomic ion channel activity; is a gated channel activity
Child terms with annotated genes: mechanosensitive monoatomic cation channel activity (8)
Aspect: molecular function
Evidence codes: IBA biological aspect of ancestor; IEA electronic annotation; ISO sequence orthology; ISS sequence or structural similarity

Genes annotated directly (6):
- Piezo1 (piezo-type mechanosensitive ion channel component 1): enables, IEA; ISS; ISO
- Tmc2 (transmembrane channel-like 2): enables, IBA; IEA; ISO
- Tmem63a (transmembrane protein 63a): enables, ISO
- Tmem63b (transmembrane protein 63B): enables, ISO
- Piezo2 (piezo-type mechanosensitive ion channel component 2): enables, IEA; ISO
- Tmc1 (transmembrane channel-like 1): contributes to, IEA; ISO | enables, IBA; ISO

Genes annotated directly: enables, IBA (5):
- Tmc3 (transmembrane channel-like 3)
- Tmc4 (transmembrane channel-like 4)
- Tmc5 (transmembrane channel-like 5)
- Tmc6 (transmembrane channel like 6)
- Tmc7 (transmembrane channel-like 7)

Further genes annotated to more specific terms (5):
- Kcnk10 (potassium two pore domain channel subfamily K member 10)
- Kcnk4 (potassium two pore domain channel subfamily K member 4)
- Kcnk2 (potassium two pore domain channel subfamily K member 2)
- Trpv4 (transient receptor potential cation channel, subfamily V, member 4)
- Tmem150c (transmembrane protein 150C)
